Agricultural Workers' Diseases
Homo sapiens, Rat Genome Database disease ontology annotations

Diseases in persons engaged in cultivating and tilling soil, growing plants, harvesting crops, raising livestock, or otherwise engaged in husbandry and farming. The diseases are not restricted to farmers in the sense of those who perform conventional farm chores: the heading applies also to those engaged in the individual activities named above, as in those only gathering harvest or in those only dusting crops.

Identifier: DOID:9006538
Synonyms: Agricultural Worker's Disease; Agricultural Worker Disease; Agricultural Worker Diseases; Agricultural Workers Disease
Parent terms: is a Occupational Diseases
Child terms with annotated genes: farmer's lung (2)
Evidence codes: EXP inferred from experiment

Genes annotated directly (1):
- PON1 (paraoxonase 1): EXP from CTD PMID:15982977

Further genes annotated to more specific terms (2):
TNF, IL12B
